Von Hippel-Lindau disease
Homo sapiens, Enrichr library Jensen DISEASES

Set type: genes associated with a disease
Resource: http://diseases.jensenlab.org/

Genes (10):
EGLN1, HSA-MIR-1225-3P, JADE1, MSL2, PGLS, PKHD1, RTL8C, SDHA, TMEM127, VHLL
